Phenotype: muscle arm development defective
Species: Caenorhabditis elegans
Database: WormBase phenotype annotations
Description: Animals extend altered or fewer numbers of dorsal and or ventral muscle arms compared to control animals.
Identifier: WBPhenotype:0001930
Parent terms: is a muscle arm development variant

Genes whose perturbation gives this phenotype (19):
- sem-5 (Sex muscle abnormal protein 5): (RNAi) WBPaper00027119
- unc-73 (CRAL-TRIO domain-containing protein;DH domain-containing protein;Rho guanine nucleotide exchange factor 26;Triple functional domain protein): (allele) WBPaper00032907
- epi-1 (Laminin-like protein epi-1): (RNAi) WBPaper00027119
- unc-98 (Zinc finger protein unc-98): (allele) WBPaper00032907
- lam-2 (Laminin-like protein lam-2): (RNAi) WBPaper00027119
- unc-51 (Serine/threonine-protein kinase unc-51): (allele) WBPaper00032907
- madd-2 (E3 ubiquitin-protein ligase TRIM9): (allele) WBPaper00032907
- unc-33 (Amidohydrolase-related domain-containing protein;Protein unc-33): (allele) WBPaper00032907
- lam-1 (Laminin subunit beta-1): (RNAi) WBPaper00027119
- pat-2 (Integrin alpha pat-2): (RNAi) WBPaper00027119
- gex-2 (Cytoplasmic FMR1-interacting protein homolog): (allele) WBPaper00032907
- unc-97 (LIM domain-containing protein unc-97): (allele) WBPaper00032907
- unc-54 (Myosin-4): (allele) WBPaper00032907
- unc-40 (Netrin receptor unc-40): (allele) WBPaper00032907
- gex-3 (Membrane-associated protein gex-3): (allele) WBPaper00032907
- unc-93 (Putative potassium channel regulatory protein unc-93): (allele) WBPaper00032907
- unc-95 (LIM domain-containing protein unc-95): (allele) WBPaper00032907
- madd-4 (Protein madd-4): (allele) WBPaper00040335
- unc-60 (Actin-depolymerizing factor 2): (allele) WBPaper00032907
